# lymphocyte differentiation (GO:0030098)

Organism: Danio rerio
Source: FishEnrichr library GO Biological Process GeneRIF
Set type: genes linked to the term through PubMed papers that mention both

Genes (11):
192346, cd79a, fam49a, il13, il4, LOC110438496, ndrg1b, nol9, ptenb, tet1, tet3
